MAP2K4
Homo sapiens, Harmonizome dataset PhosphoSitePlus Substrates of Kinases

mitogen-activated protein kinase kinase 4. This gene encodes a member of the mitogen-activated protein kinase (MAPK) family. Members of this family act as an integration point for multiple biochemical signals and are involved in a wide variety of cellular processes such as proliferation, differentiation, transcription regulation, and development. They form a three-tiered signaling module composed of MAPKKKs, MAPKKs, and MAPKs. This protein is phosphorylated at serine and threonine residues by MAPKKKs and subsequently phosphorylates downstream MAPK targets at threonine and tyrosine residues. A similar protein in mouse has been reported to play a role in liver organogenesis. A pseudogene of this gene is located on the long arm of chromosome X. Alternative splicing results in multiple transcript variants. [provided by RefSeq, Jul 2013] (NCBI Entrez Gene Database, 6416)

Link: http://www.ncbi.nlm.nih.gov/gene/6416
Set type: kinase
Association: substrate-kinase associations from low-throughput or high-throughput phosphoproteomics data
Measurement: association by data aggregation

Genes (6):
- MAP2K4 (mitogen-activated protein kinase kinase 4)
- MAPK10 (mitogen-activated protein kinase 10)
- MAPK14 (mitogen-activated protein kinase 14)
- MAPK8 (mitogen-activated protein kinase 8)
- RXRA (retinoid X receptor alpha)
- MAPK9 (mitogen-activated protein kinase 9)
